Organism: Homo sapiens
Source: DisGeNET, all sources
Class: Finding

Score 0.1 to 0.3 (14):
- CDKN1C (cyclin dependent kinase inhibitor 1C)
- ETFA (electron transfer flavoprotein subunit alpha)
- ETFB (electron transfer flavoprotein subunit beta)
- ETFDH (electron transfer flavoprotein dehydrogenase)
- IGF2 (insulin like growth factor 2)
- KCNQ1 (potassium voltage-gated channel subfamily Q member 1)
- KIAA0586 (KIAA0586)
- CD96 (CD96 molecule)
- KCNQ1OT1 (KCNQ1 opposite strand/antisense transcript 1)
- CSPP1 (centrosome and spindle pole associated protein 1)
- CEP290 (centrosomal protein 290)
- H19 (H19 imprinted maternally expressed transcript)
- LIPT2 (lipoyl(octanoyl) transferase 2)
- H19-ICR

Disease: Renal cortical cysts
UMLS: C1969144
